# abnormal circulating cytokine level

Organism: Mus musculus (genes given as human orthologs)
Source: Harmonizome dataset MPO Gene-Phenotype Associations
Set type: phenotype
Association: gene-phenotype associations from phenotyping studies of knockout mice
Measurement: association by various assays depending on phenotype

deviation from the normal levels in the blood of any of the non-antibody proteins made by inflammatory leukocytes and some non-leukocytic cells that affect the behavior of other cells (Mammalian Phenotype Ontology, MP_0010210)

Genes (229):
STING1, ATF2, KRT1, MERTK, CSF1R, TYK2, SARM1, MUC5AC, BCL2L12, MAVS, ING4, TNF, C3AR1, NCKAP1L, SH3BP2, EGR1, TLR4, PRKAB1, ASH1L, IRAK2, IL4R, LGALS3BP, CTSC, FCER1A, IL18,
IRF3, CRH, BRD2, ADAR, LIF, OSMR, PCSK1, SLAMF6, CCR1, NLRP6, IL1R1, FOS, IL12B, HCK, TIPE2, C5AR1, FLT3, LEP, SERPINE1, PACSIN1, NFATC2IP, STAT4, SOCS1, TNFRSF10A, ARID5A,
FOXN1, SRA1, PYCARD, CLEC7A, VAV1, IL6R, ZFPM1, SOCS2, RAMP1, RIOX2, NPY1R, HSPB8, MC4R, TICAM1, SAMSN1, PLCD1, RNF128, NFIL3, CASP12, CXCL16, LDLR, CD44, S100A9, OLFM4, HNRNPD,
NLRX1, CXCR2, F3, LAT2, TLR7, PARG, IRF1, ACKR4, TNFRSF1A, MEFV, IL10, USP18, GNAI2, RELB, FOXO1, STAT1, LGMN, MYD88, NLRP3, GPR21, TRADD, OASL, IL5, HEXB, RAB27A,
DUSP1, SPP1, IL12RB1, MAP3K14, FFAR2, MMP9, ITGAL, NCOA3, TNFRSF1B, CCL13, DHX58, GPR183, NFKBIA, IFNG, IFIT2, IRF5, ITGB2, ENPP2, CCR3, IFNGR1, SERPINB1, CAV1, PGLYRP2, CD14, MEP1A,
NFKB1, NOD2, AIM2, IL22, IL13RA1, CEBPB, FOXP3, APBA3, RC3H1, IL2, MSTN, BAG4, ITGAD, APEX1, IL6, RHBDD3, CD28, LYN, TLR2, FASLG, CLEC4D, CLIC4, TOLLIP, CGAS, LEPR,
SMAD3, ADORA2B, IL6ST, SELENOK, NMU, IRAK4, SMG1, SCARB1, IL10RA, CD19, TLR8, PRKCE, PPIA, IL1RN, CASP4, IFNB1, GBP5, PELI1, IL27RA, CTSE, MPL, PARP1, TBC1D23, INPP5D, TRAFD1,
MST1R, TXNDC2, IL1B, TBK1, MAPKAPK2, UNC93B1, STX11, LTA, ZC3H12A, ACKR1, THBD, IL12A, CLEC4E, SERPINA6, C3, MIR122, TP53, USP21, F2RL1, GIMAP1-GIMAP5, OLR1, IL1A, CXCL6, NFKBIB, CARD11,
RHBDF2, IFNAR1, IL13RA2, MTA2, PTGER4, POMC, IL27, RSAD2, ATG16L1, BBS12, SIRT3, TRPM2, NLRC3, IL13, MIF, ARRB2, STAT6, IL12RB2, ICOS, LRRC4C, SIGLEC1, NFE2L2, TRAF2, PRF1, ADAM17,
PILRB, GATA1, PTPN6, TSLP

Link: http://www.informatics.jax.org/searches/Phat.cgi?id=MP:0010210
